Life stage: 332 min post first-cleavage Ce
Species: Caenorhabditis elegans
Database: WormBase development annotations
Description: The time period encompassing the 332nd minute post first cleavage at 20 Centigrade with respect to Sulston's lineage tree.
Identifier: WBls:0000443
Parent terms: is a occurrent; is a C. elegans life stage occurring during enclosing embryo; part of enclosing embryo Ce

Genes expressed at this stage: WBPaper00040986 (57):
alr-1 ama-1 attf-4 C25D7.10 C50F7.5 cdc-5L ceh-16 ceh-21 ceh-41 ceh-43 ceh-6 cep-1 cnd-1 dhhc-10 die-1 dsl-1 egl-27 egl-5 elt-1 elt-6 eor-1 F21D5.9 fkh-4 gadr-1 ges-1
glp-1 lin-26 lin-32 lin-39 lsy-27 mab-5 madf-10 mnm-2 moe-3 myrf-2 nfyb-1 nhr-171 nhr-23 nhr-25 nhr-49 nhr-68 nhr-69 pal-1 pgp-3 pha-4 R144.3 rad-54.L2 rbm-26 saeg-2 sdz-28
sup-37 swsn-7 tbx-8 tps-2 ttx-3 unc-130 zip-8
